Gene set: Orofaciodigital syndrome type 6 ORPHA:2754
Species: Homo sapiens
Database: Enrichr library Orphanet Augmented 2021
Set type: genes associated with a disease
Resource: http://www.orphadata.org/

Genes (108):
IMPDH2, DDX50, CSTF3, SET, TBCE, SRSF3, DHX9, HNRNPK, SUPT16H, KIAA0753, C5orf34, RHNO1, FAF2, DHX15, MTNAP1, SSB, SAAL1, ALG8, ACTL6A, NUP205, PDE6D, PIGU, RPL6, INTS13, ORC3,
XRN2, IARS1, PCNA, NUDCD1, OFD1, WDCP, ETAA1, HAUS1, YWHAQ, ALDH18A1, BORA, CKAP2, NIF3L1, ILF2, KIF7, NUDT5, RFC5, XPOT, SSRP1, INTS14, EXOSC9, CENPQ, COPB1, CSE1L, NOL11,
CAPRIN1, MIS18A, RAD54B, FAM149B1, RBMX, XRCC5, WDHD1, CPSF3, WDR75, C4orf46, HMGN1, NPM1, PPIL1, CDC123, SAE1, SMARCE1, CDC23, NONO, LARS1, UBA2, GLT8D1, CSTF2, GTF3C3, PLRG1, EIF3E,
PPIA, CPLANE1, ZNF146, TCTN3, ZWILCH, RTRAF, TXLNG, MTERF3, RAN, BUB3, API5, GPN1, GART, HNRNPR, DUSP12, SLC25A14, SLC25A17, SPDL1, IQCB1, SF3A3, TRIT1, HNRNPC, RPL4, NDC1, EIF3M,
RBBP7, CCT8, EEF1A1, PWP1, AP3M1, TMEM216, PRMT5, NCBP2
